GO term: negative regulation of calcium ion transmembrane transport
Species: Macaca mulatta
Database: Gene Ontology annotations
Description: Any process that stops, prevents or reduces the frequency, rate or extent of calcium ion transmembrane transport.
Identifier: GO:1903170
Synonyms: down regulation of calcium ion membrane transport; down regulation of calcium ion transmembrane transport; down regulation of transmembrane calcium transport; down-regulation of calcium ion membrane transport; down-regulation of calcium ion transmembrane transport; down-regulation of transmembrane calcium transport
Parent terms: is a negative regulation of calcium ion transport; is a regulation of calcium ion transmembrane transport; is a negative regulation of cation transmembrane transport
Regulates: negatively regulates calcium ion transmembrane transport
Child terms with annotated genes: negative regulation of calcium ion transport into cytosol (1); negative regulation of release of sequestered calcium ion into cytosol (1); negative regulation of calcium import into the mitochondrion (2); negative regulation of calcium ion transmembrane transport via high voltage-gated calcium channel (1); negative regulation of calcium ion export across plasma membrane (2)
Aspect: biological process
Evidence codes: IEA electronic annotation

Genes annotated directly (1):
- CBARP (CACN subunit beta associated regulatory protein): involved in, IEA

Further genes annotated to more specific terms (7):
- FKBP1B (FKBP prolyl isomerase 1B)
- UCP2 (uncoupling protein 2)
- EPO (erythropoietin)
- CALM3 (calmodulin 3)
- SESTD1 (SEC14 and spectrin domain containing 1)
- MCUB (mitochondrial calcium uniporter dominant negative subunit beta)
- YWHAE (tyrosine 3-monooxygenase/tryptophan 5-monooxygenase activation protein epsilon)
